Compound: VANDORTUZUMAB VEDOTIN
Species: Homo sapiens
Database: DGIdb

Targets (16):
- STEAP1 (STEAP family member 1): binder; ChEMBL, TTD
- TUBA1A (tubulin alpha 1a): inhibitor; ChEMBL
- TUBA1B (tubulin alpha 1b): inhibitor; ChEMBL
- TUBA1C (tubulin alpha 1c): inhibitor; ChEMBL
- TUBA3C (tubulin alpha 3c): inhibitor; ChEMBL
- TUBA3E (tubulin alpha 3e): inhibitor; ChEMBL
- TUBA4A (tubulin alpha 4a): inhibitor; ChEMBL
- TUBB (tubulin beta class I): inhibitor; ChEMBL
- TUBB1 (tubulin beta 1 class VI): inhibitor; ChEMBL
- TUBB2A (tubulin beta 2A class IIa): inhibitor; ChEMBL
- TUBB2B (tubulin beta 2B class IIb): inhibitor; ChEMBL
- TUBB3 (tubulin beta 3 class III): inhibitor; ChEMBL
- TUBB4A (tubulin beta 4A class IVa): inhibitor; ChEMBL
- TUBB4B (tubulin beta 4B class IVb): inhibitor; ChEMBL
- TUBB6 (tubulin beta 6 class V): inhibitor; ChEMBL
- TUBB8 (tubulin beta 8 class VIII): inhibitor; ChEMBL
